# Cd151

Organism: Mus musculus
Source: miEAA, miRTarBase mature

microRNAs (6):
- mmu-miR-124-3p
- mmu-miR-199a-3p
- mmu-miR-199b-3p
- mmu-miR-539-5p
- mmu-miR-706
- mmu-miR-9-5p
